Organism: Drosophila melanogaster
Source: Alliance of Genome Resources disease annotations
Evidence codes: IEA electronic annotation

Associated genes (30):
- Dh44-R1 (Diuretic hormone 44 receptor 1): marker via orthology, IEA based on CRHR1 (Hsa), CRHR2 (Hsa)
- bbg (big bang): marker via orthology, IEA based on IL16 (Hsa)
- conv (convoluted): implicated via orthology, IEA based on TLR7 (Hsa), TLR8 (Hsa)
- Hdc (Histidine decarboxylase): marker via orthology, IEA based on Hdc (Rno) | implicated via orthology, IEA based on HDC (Hsa)
- Hml (Hemolectin): marker via orthology, IEA based on MUC5AC (Hsa), Muc5ac (Rno) | implicated via orthology, IEA based on Muc5ac (Rno)
- loqs (loquacious): marker via orthology, IEA based on PRKRA (Hsa)
- Marf (Mitochondrial assembly regulatory factor): marker via orthology, IEA based on Mfn1 (Rno)
- Cdc42 (Cell division cycle 42): marker via orthology, IEA based on CDC42 (Hsa)
- shg (shotgun): marker via orthology, IEA based on PCDH1 (Hsa)
- Meltrin (meltrin): implicated via orthology, IEA based on ADAM33 (Hsa)
- Cyp18a1 (Cytochrome P450 18a1): implicated via orthology, IEA based on CYP2D6 (Hsa)
- Toll-9 (Toll-9): marker via orthology, IEA based on TLR2 (Hsa), TLR3 (Hsa) | implicated via orthology, IEA based on TLR2 (Hsa), TLR6 (Hsa); IEA based on TLR2 (Hsa)
- Hr3 (Hormone receptor 3): marker via orthology, IEA based on RORA (Hsa)
- Cyp12e1 (Cytochrome P450 12e1): marker via orthology, IEA based on CYP27B1 (Hsa)
- Opa1 (Optic atrophy 1): marker via orthology, IEA based on Opa1 (Rno)
- Cyp12d1-d (Cytochrome P450 12d1 distal): marker via orthology, IEA based on CYP27B1 (Hsa)
- Fis1 (Fission, mitochondrial 1): marker via orthology, IEA based on Fis1 (Rno)
- Nos (Nitric oxide synthase): marker via orthology, IEA based on NOS2 (Hsa)
- lectin-24A (lectin-24A): implicated via orthology, IEA based on SFTPD (Hsa)
- Cyp12b2 (Cytochrome P450 12b2): marker via orthology, IEA based on CYP27B1 (Hsa)
- Cyp12c1 (Cytochrome P450 12c1): marker via orthology, IEA based on CYP27B1 (Hsa)
- Cyp12d1-p (Cytochrome P450 12d1 proximal): marker via orthology, IEA based on CYP27B1 (Hsa)
- Cyp49a1 (Cytochrome P450 49a1): marker via orthology, IEA based on CYP27B1 (Hsa)
- Spn28Dc (Serpin 28Dc): marker via orthology, IEA based on SERPINE1 (Hsa) | implicated via orthology, IEA based on SERPINE1 (Hsa)
- Tl (Toll): implicated via orthology, IEA based on TLR2 (Hsa); IEA based on TLR2 (Hsa), TLR6 (Hsa) | marker via orthology, IEA based on TLR2 (Hsa), TLR4 (Hsa)
- Cyp301a1 (Cytochrome P450 301a1): marker via orthology, IEA based on CYP27B1 (Hsa)
- Dh44-R2 (Diuretic hormone 44 receptor 2): marker via orthology, IEA based on CRHR1 (Hsa), CRHR2 (Hsa)
- Cyp12a5 (Cytochrome P450 12a5): marker via orthology, IEA based on CYP27B1 (Hsa)
- Cyp12a4 (Cytochrome P450 12a4): marker via orthology, IEA based on CYP27B1 (Hsa)
- Tehao (tehao): implicated via orthology, IEA based on TLR2 (Hsa), TLR6 (Hsa); IEA based on TLR2 (Hsa) | marker via orthology, IEA based on TLR2 (Hsa), TLR4 (Hsa)

Further genes annotated to more specific terms (47):
- Mdr50 (Multi drug resistance 50)
- by (blistery)
- Cyp303a1 (Cytochrome P450 303a1)
- se (sepia)
- GstO1 (Glutathione S transferase O1)
- for (foraging)
- Cht10 (Chitinase 10)
- CG10226 (uncharacterized protein)
- GstO3 (Glutathione S transferase O3)
- Pvr (PDGF- and VEGF-receptor related)
- Cyp305a1 (Cytochrome P450 305a1)
- Cht7 (Chitinase 7)
- Cht2 (Chitinase 2)
- CatB (Catalase B)
- Ercc1 (Ercc1)
- Ance-4 (Ance-4)
- Cht9 (Chitinase 9)
- Ho (Heme oxygenase)
- GstO2 (Glutathione S transferase O2)
- Ance-3 (Ance-3)
- Cht4 (Chitinase 4)
- Muc11A (Mucin 11A)
- Cht8 (Chitinase 8)
- Mdr49 (Multi drug resistance 49)
- Acer (Angiotensin-converting enzyme-related)
- pll (pelle)
- Mdr65 (Multi drug resistance 65)
- Ance-2 (Ance-2)
- Cht5 (Chitinase 5)
- kl-3 (male fertility factor kl3)
- Xpc (Xeroderma pigmentosum, complementation group C)
- Cyp304a1 (Cytochrome P450 304a1)
- Ance (Angiotensin converting enzyme)
- CCAP-R (Crustacean cardioactive peptide receptor)
- CG7497 (uncharacterized protein)
- CG15356 (uncharacterized protein)
- Cht11 (Chitinase 11)
- ema (endosomal maturation defective)
- sr (stripe)
- Cat (Catalase)
- mys (myospheroid)
- Dhc1 (Dynein heavy chain 1)
- Zyx (Zyxin)
- Ance-5 (Ance-5)
- TkR99D (Tachykinin-like receptor at 99D)
- Muc12Ea (Mucin 12Ea)
- CG9799 (uncharacterized protein)

Disease: rhinitis
A upper respiratory infectious disease which involves irritation and inflammation of the mucous membrane of the nose due to viruses, bacteria or irritants. The inflammation results in generation of excessive amounts of mucus leading to runny nose, as well as nasal congestion and post-nasal drip.
Identifier: DOID:4483
Synonyms: nasal catarrh; rhinitides; runny nose
Parent terms: is a nasal cavity disease; is a Inflammation; is a Respiratory Tract Infections
Child terms with annotated genes: allergic rhinitis (55)
